Organism: Mus musculus
Source: miEAA, GO Annotations indirect mature

microRNAs (44):
mmu-miR-3572-3p, mmu-miR-139-5p, mmu-miR-546, mmu-miR-17-5p, mmu-miR-203-5p, mmu-miR-125b-5p, mmu-miR-3085-3p, mmu-miR-124-5p, mmu-miR-1192, mmu-miR-9-5p, mmu-miR-10a-5p, mmu-miR-5135, mmu-miR-690, mmu-miR-34b-5p, mmu-miR-709, mmu-miR-495-3p, mmu-miR-34c-5p, mmu-miR-1896, mmu-miR-324-3p, mmu-miR-665-3p, mmu-miR-541-5p, mmu-miR-124-3p, mmu-miR-1927, mmu-miR-3064-5p, mmu-miR-3082-5p,
mmu-miR-185-5p, mmu-miR-876-5p, mmu-miR-34a-5p, mmu-miR-804, mmu-miR-669b-5p, mmu-miR-3103-3p, mmu-miR-129-2-3p, mmu-miR-759, mmu-miR-200a-3p, mmu-miR-298-5p, mmu-miR-1195, mmu-miR-1199-5p, mmu-miR-680, mmu-miR-129-1-3p, mmu-miR-434-3p, mmu-miR-339-5p, mmu-miR-3089-5p, mmu-miR-706, mmu-miR-10b-5p

microRNA set: alpha-catenin binding (GO:0045294)
